Hypocholesterolemia
Homo sapiens, DisGeNET, all sources

UMLS: C0151718
Class: Disease or Syndrome

Score 0.1 to 0.3 (11):
PCSK9, SAR1B, ABCA1, DHCR7, PEX12, PMM2, MSMO1, CCT5, HSD3B7, UBE3B, FLCN

Score below 0.1, mostly text-mined (102):
- APOB (apolipoprotein B)
- CAV1 (caveolin 1)
- CD44 (CD44 molecule (IN blood group))
- LDLR (low density lipoprotein receptor)
- PIK3CA (phosphatidylinositol-4,5-bisphosphate 3-kinase catalytic subunit alpha)
- PIK3CB (phosphatidylinositol-4,5-bisphosphate 3-kinase catalytic subunit beta)
- PIK3CD (phosphatidylinositol-4,5-bisphosphate 3-kinase catalytic subunit delta)
- PIK3CG (phosphatidylinositol-4,5-bisphosphate 3-kinase catalytic subunit gamma)
- ACTB (actin beta)
- HMGCR (3-hydroxy-3-methylglutaryl-CoA reductase)
- IL6 (interleukin 6)
- MTTP (microsomal triglyceride transfer protein)
- CNBP (CCHC-type zinc finger nucleic acid binding protein)
- CXCR4 (C-X-C motif chemokine receptor 4)
- ACP3 (acid phosphatase 3)
- ADAM10 (ADAM metallopeptidase domain 10)
- AGT (angiotensinogen)
- AGTR1 (angiotensin II receptor type 1)
- AKT1 (AKT serine/threonine kinase 1)
- ANXA6 (annexin A6)
- APOA4 (apolipoprotein A4)
- APP (amyloid beta precursor protein)
- APRT (adenine phosphoribosyltransferase)
- AQP2 (aquaporin 2)
- AQP4 (aquaporin 4)
- BRAF (B-Raf proto-oncogene, serine/threonine kinase)
- CASP1 (caspase 1)
- CAT (catalase)
- CAV2 (caveolin 2)
- CDC42 (cell division cycle 42)
- CP (ceruloplasmin)
- CRK (CRK proto-oncogene, adaptor protein)
- MAPK14 (mitogen-activated protein kinase 14)
- CYBA (cytochrome b-245 alpha chain)
- CYBB (cytochrome b-245 beta chain)
- DSC2 (desmocollin 2)
- EFNB2 (ephrin B2)
- EGF (epidermal growth factor)
- ERN1 (endoplasmic reticulum to nucleus signaling 1)
- F3 (coagulation factor III, tissue factor)
- FASN (fatty acid synthase)
- FDFT1 (farnesyl-diphosphate farnesyltransferase 1)
- HSD11B1 (hydroxysteroid 11-beta dehydrogenase 1)
- HTR3A (5-hydroxytryptamine receptor 3A)
- CXCL8 (C-X-C motif chemokine ligand 8)
- CXCL10 (C-X-C motif chemokine ligand 10)
- ITIH4 (inter-alpha-trypsin inhibitor heavy chain 4)
- KCNK3 (potassium two pore domain channel subfamily K member 3)
- LCAT (lecithin-cholesterol acyltransferase)
- MAP3K5 (mitogen-activated protein kinase kinase kinase 5)
- MFAP1 (microfibril associated protein 1)
- MUC5AC (mucin 5AC, oligomeric mucus/gel-forming)
- MVD (mevalonate diphosphate decarboxylase)
- NOS3 (nitric oxide synthase 3)
- OSBP (oxysterol binding protein)
- P2RX7 (purinergic receptor P2X 7)
- ABCB1 (ATP binding cassette subfamily B member 1)
- SERPINI1 (serpin family I member 1)
- PRKCA (protein kinase C alpha)
- PRKCB (protein kinase C beta)
- MAPK1 (mitogen-activated protein kinase 1)
- MAPK3 (mitogen-activated protein kinase 3)
- MAPK8 (mitogen-activated protein kinase 8)
- PTK2 (protein tyrosine kinase 2)
- RGS2 (regulator of G protein signaling 2)
- RHO (rhodopsin)
- ROS1 (ROS proto-oncogene 1, receptor tyrosine kinase)
- SLC2A4 (solute carrier family 2 member 4)
- SLC6A3 (solute carrier family 6 member 3)
- SOD1 (superoxide dismutase 1)
- SREBF1 (sterol regulatory element binding transcription factor 1)
- SREBF2 (sterol regulatory element binding transcription factor 2)
- TNF (tumor necrosis factor)
- UCP1 (uncoupling protein 1)
- UCP3 (uncoupling protein 3)
- VEGFA (vascular endothelial growth factor A)
- TRPV1 (transient receptor potential cation channel subfamily V member 1)
- XBP1 (X-box binding protein 1)
- AIMP2 (aminoacyl tRNA synthetase complex interacting multifunctional protein 2)
- TRPA1 (transient receptor potential cation channel subfamily A member 1)
- TM4SF5 (transmembrane 4 L six family member 5)
- XPR1 (xenotropic and polytropic retrovirus receptor 1)
- GRAP2 (GRB2 related adaptor protein 2)
- AHSA1 (activator of HSP90 ATPase activity 1)
- SACM1L (SAC1 like phosphatidylinositide phosphatase)
- TBC1D9 (TBC1 domain family member 9)
- BACE1 (beta-secretase 1)
- RNF19A (ring finger protein 19A, RBR E3 ubiquitin protein ligase)
- POLDIP2 (DNA polymerase delta interacting protein 2)
- ANGPTL3 (angiopoietin like 3)
- NPC1L1 (NPC1 like intracellular cholesterol transporter 1)
- TAS2R14 (taste 2 receptor member 14)
- RXFP3 (relaxin family peptide receptor 3)
- HDL3 (Huntington-like neurodegenerative disorder 2)
- TRPV6 (transient receptor potential cation channel subfamily V member 6)
- NGLY1 (N-glycanase 1)
- CFAP97 (cilia and flagella associated protein 97)
- PRDM16 (PR/SET domain 16)
- PRRT2 (proline rich transmembrane protein 2)
- NLRP3 (NLR family pyrin domain containing 3)
- ANTXR2 (ANTXR cell adhesion molecule 2)
- MIR214 (microRNA 214)
